Organism: Mus musculus
Source: MSigDB 2026.2.Mm, Mammalian Phenotype Ontology

Members (22):
- Gpihbp1 (GPI-anchored HDL-binding protein 1)
- Lep (leptin)
- Lpl (lipoprotein lipase)
- Ces1g (carboxylesterase 1G)
- C1qtnf2 (C1q and tumor necrosis factor related protein 2)
- Lrp5 (low density lipoprotein receptor-related protein 5)
- Alox5 (arachidonate 5-lipoxygenase)
- Echdc1 (enoyl Coenzyme A hydratase domain containing 1)
- Bbs4 (Bardet-Biedl syndrome 4)
- Txnip (thioredoxin interacting protein)
- Scp2 (sterol carrier protein 2, liver)
- Bmal1 (basic helix-loop-helix ARNT like 1)
- Apoa5 (apolipoprotein A-V)
- Ldlr (low density lipoprotein receptor)
- Cpe (carboxypeptidase E)
- Ppard (peroxisome proliferator activator receptor delta)
- Sirt3 (sirtuin 3)
- Pltp (phospholipid transfer protein)
- Lepr (leptin receptor)
- Cyp27a1 (cytochrome P450, family 27, subfamily a, polypeptide 1)
- Apoe (apolipoprotein E)
- Pon1 (paraoxonase 1)

Gene set: MP_INCREASED_CIRCULATING_VLDL_CHOLESTEROL_LEVEL
greater amount in the blood of the lipoprotein:cholesterol complex that transports triglycerides from the intestine and liver to muscle and adipose tissue
Exact source: MP:0005145
